positive regulation of immune response
Sus scrofa, Gene Ontology annotations

Any process that activates or increases the frequency, rate or extent of the immune response, the immunological reaction of an organism to an immunogenic stimulus.

Identifier: GO:0050778
Synonyms: up regulation of immune response; up-regulation of immune response; upregulation of immune response
Parent terms: is a positive regulation of immune system process; is a positive regulation of response to stimulus; is a regulation of immune response
Regulates: positively regulates immune response
Child terms with annotated genes: activation of immune response (218); positive regulation of adaptive immune response (67); positive regulation of type 2 immune response (8); positive regulation of immune response to tumor cell (9); positive regulation of inflammatory response to antigenic stimulus (2); positive regulation of humoral immune response (8); positive regulation of mast cell activation involved in immune response (1); positive regulation of eosinophil degranulation (2); positive regulation of neutrophil degranulation (2); positive regulation of memory T cell differentiation (2); positive regulation of innate immune response (196); positive regulation of T-helper cell differentiation (8); positive regulation of antigen receptor-mediated signaling pathway (15); positive regulation of Fc receptor mediated stimulatory signaling pathway (2); positive regulation of plasma cell differentiation (2); positive regulation of T cell activation via T cell receptor contact with antigen bound to MHC molecule on antigen presenting cell (2)
Aspect: biological process
Further genes annotated only to more specific terms: 383
Evidence codes: IBA biological aspect of ancestor; IDA direct assay; IEA electronic annotation

Genes annotated directly (2):
- TGFB2 (transforming growth factor beta 2): involved in, IDA PMID:8133057
- PLA2G1B (phospholipase A2 group IB): involved in, IDA PMID:16005851

Genes annotated directly: involved in, IEA (7):
CD86, FADD, IL28B, IL29, LGALS9, LOC102161030, PTPRJ

Genes annotated directly: involved in, IBA (8):
B2M, HLA-DOB, IL15, P15980, P15981, P15983, RSAD2, SLA-DQB1
